# ZNF426 (zinc finger protein 426)

Organism: Homo sapiens
Source: ChEA3 tissue library, breast
Content: genes co-expressed with the factor in samples of this tissue

Co-expressed genes (300):
PGA4, RP11-260N14.1, TRBV22-1, AC138647.1, CLK4, OR10A2, CTD-2197M16.1, RADIL, RP11-451O13.1, DDX18P6, RP11-467J12.2, DNM1P49, AC114755.4, RP11-350G8.4, AC009500.2, RP11-645C24.4, RP11-347C12.8, MTCO3P41, RP13-34L8.7, AC012362.3, RP11-431K24.2, RP11-241I20.1, SIGLEC18P, CSPG4P5, FEN1P1,
RP11-335E14.1, HMGB3P19, LMAN1L, RP11-435I10.6, OR7E1P, OR4F1P, MTATP6P21, IFNNP, OR52P2P, CTC-431G16.3, SUB1P2, GFY, RP11-2L13.1, RP11-810P12.1, YWHABP1, MARK2P13, ALG1L13P, CEACAMP11, LL22NC03-84E4.13, OR7E15P, OR9I2P, RGP1, AL022344.2, ST13P5, PCNAP1,
RP11-57A19.4, TUBB2B, HLA-DPA3, RP11-126F18.2, RP5-965K10.3, RP11-146P2.1, PPIAP19, SNRPGP3, WFDC13, RPL26P34, KCNQ2, ZNF256, HNRNPCL3, RPSAP17, CYP4A26P, FAM86B3P, PANX3, RYR1, RP3-384D21.2, RP11-19P22.6, CYP4F24P, PDE6C, CHCHD4P3, DUSP5P2, IGLV3-26,
RP11-121C6.4, OR2L3, RPL22P19, RP11-471B18.1, NOS2P1, MTCO3P35, NRBF2P4, RPL21P112, WBP1LP10, RP11-353J17.3, AC013442.1, TRIM50, ENPP7P13, AP000436.4, IGHVII-26-2, DUX4L7, CUL1P1, KLF17P2, IGLV3-13, CTD-2007F2.1, CHRND, PGA3, RP11-560L11.1, OR5D16, BANF2,
GSTM4, MTATP6P22, RP11-347J14.4, OTOL1, RP11-547L9.1, RPL29P30, USP17L27, USP17L28, USP17L29, USP17L30, MIOXP1, CNOT4P1, GOLM2P1, RP11-822E23.4, RP11-325P15.1, RP11-378I6.2, RP11-407N8.4, RPS2P2, CHCHD2P5, RPS6P23, SCP2D1, FTLP5, RP11-666O2.1, USP17L24, USP17L25,
USP17L26, FSCB, RP13-75G22.1, TIMM21, CST11, FBXO31, BSNDP4, RPL31P47, ZNF343, OR2N1P, TTLL2, DEFB107A, ADAM6, RP11-643N23.1, RP11-885B4.2, RP11-822E23.5, CH17-8C20.4, RP11-736K12.1, RLBP1, HIPK4, FOXN3P1, KRT8P13, BIN1, ZNF557, OR5B19P,
OR7E105P, OR10AC1, RP11-1114A5.6, CH17-333M13.1, RP5-1053E7.3, RP11-697E2.12, TMEM114, AC026369.1, CTD-2206N4.4, RP11-72M10.8, TPTE2P3, NELFA, RP11-174F8.1, RPSAP62, RP11-274J7.3, OR11H6, FAM90A17, RASSF5, LHX3, TAS2R42, DUX4L20, DUX4L22, DUX4L23, DUX4L24, SLC16A1P1,
RP11-153M7.1, PIGZ, HTR1D, AC012454.4, ISCU, MTND6P6, KRT18P2, GFRA4, PGLYRP4, TATDN3, RP11-51L5.4, RP11-19P22.2, RP11-462H3.2, HNRNPA1P17, IFNL4P1, NPAP1P2, DEFB107B, GS1-111G14.1, RP11-395M19.1, TPK1, IGHVIII-26-1, DSTNP2, RP11-810K23.6, CEACAMP10, WFDC10A,
RPL4P1, ZNF707, CYP3A51P, OR4N1P, NAALADL1, KIF2B, RP1-43O17.2, LEUTX, UBTFL1, RP11-1109M24.15, MTND5P25, OR4C12, SPN, KIAA1755, OR4X2, HS3ST6, OR52E6, MLIP, GOLGA8R, ZNF454, RP11-420A21.1, TAS2R5, CD5, RP11-16O13.1, AC079776.4,
FOXN4, RPSAP63, AP000654.5, RP11-15B24.3, RP11-15J10.8, TLX1, NUBP1, ZNF230, OR4K14, AC006466.5, SFTPB, DNM1P34, COQ8A, TACR3, FKBP6, TRIM34, RNF112, AC092642.1, RP13-580B18.1, ZPR1P1, CH17-164J11.1, KCNJ9, LRTM2, KCNS2, LRRC37A7P,
AC005351.1, HAUS4P1, NPAS1, PSMD10P2, AC105339.1, KIRREL3, CSPG4P3Y, CSPG4P4Y, SLC2A7, CYP3A7-CYP3A51P, OR4A16, ELOA2, UNCX, RFPL4AP1, KRTAP10-7, SPNS2, IFT20, RP11-566K19.5, MRPS18AP1, FAM110D, MTCO3P45, HHIPL1, TMPRSS11BNL, RP5-828K20.1, GJB3,
HSD11B2, RPL13AP17, GDF3, VRTN, SULT4A1, ZNF570, SLC7A14, ARNT2, CCDC38, ARL2BPP3, RP11-692C23.1, CD180, RP11-627D16.2, PPATP1, POMGNT2, RP11-267N12.2, RP11-443I9.1, C1QL2, SLC22A8, RP11-104C4.2, OR10A7, OR5D17P, STK11IP, AC005682.6, SIGLEC8
